GO term: malate dehydrogenase (decarboxylating) (NAD+) activity
Species: Mus musculus
Database: Gene Ontology annotations
Description: Catalysis of the reaction: (S)-malate + NAD+ = pyruvate + CO2 + NADH.
Identifier: GO:0004471
Synonyms: malate dehydrogenase (oxaloacetate-decarboxylating) activity
Parent terms: is a malic enzyme activity; is a oxidoreductase activity, acting on the CH-OH group of donors, NAD or NADP as acceptor
Aspect: molecular function
Evidence codes: IDA direct assay; IEA electronic annotation; ISO sequence orthology; ISS sequence or structural similarity

Genes annotated directly (1):
- Me2 (malic enzyme 2, NAD(+)-dependent, mitochondrial): enables, IDA (part of metabolic process) PMID:19691144; IDA (occurs in mitochondrial matrix) PMID:6725250; ISS; IEA; 1 more
